Organism: Homo sapiens
Source: miEAA, GO Annotations indirect mature

microRNAs (43):
hsa-miR-18a-3p hsa-miR-4665-3p hsa-miR-5010-3p hsa-miR-2114-5p hsa-miR-6758-5p hsa-miR-3127-5p hsa-miR-1908-3p hsa-miR-96-5p hsa-miR-1290 hsa-miR-5004-3p hsa-miR-655-5p hsa-miR-513b-5p hsa-miR-335-5p hsa-miR-4786-3p hsa-miR-16-5p hsa-miR-3919 hsa-miR-554 hsa-miR-4647 hsa-miR-124-5p hsa-miR-4756-3p hsa-miR-5588-3p hsa-miR-4668-5p hsa-miR-671-5p hsa-miR-4426 hsa-miR-3153
hsa-miR-3167 hsa-miR-3918 hsa-miR-361-3p hsa-miR-5000-5p hsa-miR-876-5p hsa-miR-6856-5p hsa-miR-6134 hsa-miR-500a-5p hsa-miR-6733-5p hsa-miR-6124 hsa-miR-4662b hsa-miR-22-3p hsa-miR-205-5p hsa-miR-6739-5p hsa-miR-591 hsa-miR-628-5p hsa-miR-4650-5p hsa-miR-21-5p

microRNA set: dopamine catabolic process (GO:0042420)
